# anatomical structure homeostasis (GO:0060249)

Organism: Caenorhabditis elegans
Source: WormEnrichr library GO Biological Process 2018
Set type: genes annotated to a Gene Ontology biological process

Genes (9):
ceh-37, cku-70, cku-80, clk-2, dog-1, hus-1, mre-11, mrt-2, rpa-1
